NHLH2
Homo sapiens, Harmonizome dataset JASPAR Predicted Human Transcription Factor Targets 2025

nescient helix loop helix 2.  (NCBI Entrez Gene Database, 4808)

Link: https://ncbi.nlm.nih.gov/gene/4808
Set type: transcription factor
Association: target gene-transcription factor associations predicted using known transcription factor binding site motifs
Measurement: association by computational motif search

Genes (2500):
CARM1, PRKCA, DACH1, HOXA13, GRK1, BRD1, USF2, RNF213, GIGYF1, MNX1, FAM171A1, AFF2, IRF2BP2, ATXN2, CERS1, SLCO3A1, MCFD2, H4C15, PAH, CDH2, USP48, RPS6KA3, LRP8, JUND, ZNF367,
BEND7, NRG3, POLGARF, AFDN, SETD1B, POU3F1, DPEP3, RORA, BCL11B, EOMES, IFFO2, HCN2, CREBBP, THSD7A, KCNN3, SOX3, BCLAF3, PHLDA1, GLS2, MTCL2, MEX3D, ADAMTS2, FBXO11, GTPBP6, IER5L,
CCDC85C, PPP2R5C, CEBPA, DCAF12L2, GSPT1, BRD4, UBE2Q1, DAZAP1, KRTAP4-12, RNF228, CAMSAP3, FAM78B, NPTXR, STRBP, KDM7A, CDKN1C, RYK, ADGRA3, EGLN1, KCNQ3, TMEM65, CHD7, CSNK2A2, HECTD4, ASPNAT,
GSE1, FBXL14, PTPRS, EPB41L4B, TMEM185A, ANKRD28, REPS1, CHST1, SETD2, LRRC73, B3GAT2, MAN1A2, NBPF10, LRRC4, TAF4, GRSF1, SCO2, NOTCH2NLB, FAM174C, POLR1D, FRAT2, KRTAP2-2, NKAIN2, LRRC26, ZBTB2,
GPR27, REEP2, FAM193B, TSPY10, RANBP9, SP3, MPP3, ZFAND5, NCOR2, HCN1, EGR3, DGKI, CMTM4, H3C7, DDHD1, RGPD2, UBE2M, SOX21, GRID1, ASTN2, SH3KBP1, LONP1, NRAS, CEP104, VAV2,
NCAM2, ADRA2C, APBA1, ADRB1, KRTAP4-4, SLC12A2, CDYL2, CHCHD7, KRTAP2-3, IRS1, TM9SF3, TMEM121B, NOVA2, NPAS2, NEXMIF, ZNF704, KCNA7, XKR6, PIK3CB, SHB, SHISA6, SAMD1, NAA38, THOC7, NRG2,
SLC25A6, KRTAP4-6, RASGEF1C, CTNND2, KRTAP4-5, ASMTL, REV3L, HNRNPD, TNS1-AS1, ZNF521, QTGAL, TTLL11, PXDN, SLC9A7, PTPN12, STK39, CNIH3, KRTAP4-11, PRICKLE1, WNT4, PWWP2A, GUCY1A2, ST8SIA6, PPP3CA, DPEP2,
TCERG1L, NDRG3, SPDYE10, FOXD2, MAPK9, MED13L, JAG2, SHISA8, KCNK9, SDC3, AK8, ADAMTS17, TMEM158, CUL3, CLASP1, TMEM229A, RC3H1, LRRC47, CNTN3, STK24, RHOT1, KIAA2013, HID1, MGAT4B, KLHL11,
GPR135, PDE5A, GAREM1, ARFRP1, NTN4, KLRG2, NACC2, BRSK2, AMFR, RBMS1, KLF14, TARBP1, ZSWIM6, RPS6KA5, UBE2QL1, SLC15A4, MYO1D, KIF13A, KCNMA1, RIMS4, ZNF860, MYO19, RAPGEF1, WT1, ANKRD44,
LHFPL3, CHKA, ADCY9, PDZD2, U2SURP, DISP2, DOCK7, UPP2, VGLL3, FAM135B, ARV1, EFNA3, GPRIN1, PAQR9, ASPHD2, CNKSR3, SLIT3, STC1, TPGS1, MAP6, RGPD6, RTN1, EIF4G3, GIPC1, ELOF1,
ANKH, EBF4, WDFY3, MCC, HTR7, PNCK, NOG, LRP12, NCOA3, POLK, MYCBP2, FBXO33, HS3ST5, UXS1, PIP4K2A, SOWAHB, PPP1R13B, IRS4, MFHAS1, KRTAP4-2, FBXL17, PIP5K1B, FGD1, PEDS1, NOL4L,
RBFOX3, TET3, KRTAP4-8, ROCK1, SAPCD2, ULK2, GINS1, TUSC1, NKX2-4, NFIX, ABCB10, LEPROT, EPPK1, ALX4, RSAD2, FZD4, KMT2C, VDR, NECTIN4, FOXF1, SMIM10L2B, JAG1, RAP2A, TMEM80, KCTD8,
NAP1L3, FOXI3, RNF157, PDF, PABPC1L2A, KLF13, ANKRD52, ACVR1, PRDM16, LRP11, MTUS2, TTC13, TLL2, SLC45A4, SRPX, KIAA1549, MTA1, SLC38A1, KIF3C, SEMA7A, PDGFB, EEF1D, OTUD7A, PITPNA, PHIP,
NPY4R2, DNM1, PROC, ZCCHC14, GNPTAB, ANKRD50, KDM2A, ZZZ3, KANSL1L, FAM131B, TMEM132B, KRTAP4-3, PCDH10, RNF19B, KCTD11, CCDC166, TXNDC11, GABBR2, CPEB4, TMEM132D, ETF1, KLF16, ABR, ZNF318, ERN1,
DENND5B, NPDC1, ZNF652, GAB3, LIN9, HNRNPUL2, ATP2B1, ADCY5, PEX6, PHRF1, WDR53, FGFR1, GLIS1, PPP1R3B, PURG, LGI2, VPS54, SCARF2, TCF3, DNAJC1, RNF170, CACNA2D2, SLC25A1, GOLPH3, TSC22D2,
GAS6, FBXW7, SSBP2, PAWR, MRPL40, AJAP1, MAPK1, KCNB2, SLC52A2, DFFB, NHLRC1, SF1, MAP4K3, OTOP1, DHFR, METAP2, DRAP1, ABHD12, UNKL, RGPD3, PEAK3, SLC22A23, RP9, BBS9, CTXN1,
SATB1, FOXK1, SHC2, RALGAPA2, GAS1, DLX2, SYT3, SEMA4D, MAPK11, GSC2, USP9X, ZNF281, CDK2AP1, PKN2, VMO1, PATZ1, TRIM33, SLC16A2, IL15RA, BRD3, ING3, PITPNM2, BHLHE23, MAML3, SFTPA2,
PPTC7, PPP1R35, TOM1L2, ZNF503, ZFTRAF1, SLC32A1, TAPT1, GNPDA1, LINGO3, DRC3, PCDH1, RNASEH1, GRK5, HES5, ANKRD34B, WWC3, WBP4, SUGP2, KCND3, FXR2, VEGFC, MAFA, TMEM271, MVB12B, RTN2,
FGF11, FBN1, DOCK9, SPTLC2, ARL4C, RBM24, ATP2B4, EIF4G2, CACUL1, TMEM187, STXBP5, SIM2, TTC9C, CBFA2T3, H3C13, SHOX, RELA, EXOSC6, KRTAP10-4, FMNL3, CSTB, SREBF1, TRAPPC10, SND1, ENTREP2,
ALK, CABP4, RTBDN, AP1S3, NANOS1, PDZRN3, RAB6B, MCUR1, ANKS1B, CHD6, ECE1, SRPK3, LPCAT4, IGFBPL1, PLCXD1, MYO5C, TWIST1, UBE2G1, MYO5B, TTC7B, TBC1D24, DNER, UBL4A, SOX1, PTGES2,
FOXD1, DMXL2, SUMO2, ZIC2, SQSTM1, RBPMS2, CELF5, UBL3, CHRNA3, PPP2R2D, TMEM52, C1QTNF12, BCL6, EFCAB14, RIMBP3C, GALNT18, RABL6, NDST2, FAM120A, SOS2, TBC1D4, LRP5, ZZEF1, COL18A1, TIRAP,
ARHGAP35, PITPNM3, CD99, TRIM7, PTPRT, SMAD9, SCT, TP53BP2, PLXND1, RHBDF1, LIMD2, GOLGA8M, NCALD, TENT4A, ATP5ME, KCNK12, NRARP, HOOK3, PHAF1, FGFBP3, DLG5, MOCOS, DCLK1, PLAG1, SPTBN2,
PDZD4, LHCGR, KATNAL1, CACNA1G, MMP16, LGI3, SFTPC, PCBD2, LARP6, TMEM238, CYTH3, GTF2IRD2B, F8A3, ASH1L, MSTO1, HDAC9, ADNP, PWWP2B, NXPH3, FNDC10, LEMD2, PDE7A, BPNT2, SACK1G, FIGLA,
TTC3, PIGP, PPP1R9B, PRTG, YDJC, NKX3-2, CPNE2, INSYN1, ARFGEF1, PTPRN2, MAP2K3, ZMYND19, NALF1, PEBP4, PTTG1IP, LSM14B, YIPF2, PSMA7, FANCA, AFAP1, EIF2AK2, TMED7-TICAM2, MLLT1, SETD5, FN3K,
AHCTF1, TCFL5, DGAT1, REPS2, IQANK1, DSC3, ANKRD65, RGS9BP, BNIP3, CLDN3, LOC102724428, KMT5B, KCNK3, USP24, NOC4L, SEMA6B, SLC41A2, AGRN, ZNF497, BEND6, DUSP12, RAPGEF5, CENPS-CORT, FXYD2, PHOSPHO1,
MYO1E, NR3C2, PHGDH, SLC4A11, QRICH1, SAMD4A, INPP5A, ZIC5, USP6NL, ANKRD11, MAFB, CEBPB, ITGA5, LRRC58, USP32, TMTC1, PTK7, TTC9B, LINC02893, IRX2, SEZ6, SRMS, SLTM, MCTP1, RIMBP3,
NEUROG1, SNCB, FGFR3, DONSON, PUSL1, BARX1, DBNDD1, SETBP1, CFAP97, KAT2B, CRTAC1, EIF4E1B, INSYN2A, KCNA3, SH3RF1, CHIC2, PDLIM4, FAM246A, PDZD8, YTHDF1, UBE2J2, LONRF1, TACR1, DENND4B, PPM1H,
FEM1C, NUB1, IRF2BPL, FOS, MAP3K6, RSPO3, CCDC78, SPPL3, NKX1-1, CHN1, QTMAN, FAM193A, MAP7, NADK2, ZNF598, NPW, ADAMTS8, AXIN1, TNFRSF18, SFPQ, TTBK2, TENM2, LMF1, PITX3, BRF1,
RNF38, RCAN2, HES4, RAB11FIP4, BAD, NPPC, MSI1, OTUD5, ASB6, FZR1, PPP2R5E, GSG1L, ABLIM2, MEMO1, IGDCC4, PYGO1, SLC6A20, CYB5D2, HAGH, FAHD1, INHBB, CAMKV, MCOLN3, GLG1, RFK,
KLHL2, DNMT3A, SUCLG2, CAMK2N1, PIP4P2, GSK3B, ZNHIT1, SULT4A1, TELO2, KPNA4, TKT, CUEDC1, LHB, DHRS13, IGFBP4, ZBED5, AURKAIP1, ANAPC2, BICD2, NAPRT, TENT5A, GNAQ, CCDC106, CDC50A, H2AC11,
NCKAP1, FAM133A, BEND4, ADRA2A, MEX3B, HIPK2, DSCAM, SYNJ2, OGFOD3, NR1H2, C2CD2, CAMSAP1, CCNF, TESC, CNOT6L, TBC1D10B, MYL11, PRKACG, AKT3, GPR153, TIMCC, ZNF212, SLC35D4, CDH4, CCDC93,
HDGFL3, ZNF362, CTDSPL, DACT2, GIT1, KYAT1, N4BP2L1, ST3GAL2, TEX38, KRTAP4-1, TNIP2, SSX2IP, ZNF319, HHEX, SEC14L3, PRR18, PARP12, HNRNPU, EGR4, PRSS12, SLC29A3, PDGFA, FNIP2, NETO2, CDC42BPB,
CDKN2A, IL20RA, MAMDC4, LRRC75A, CHSY1, TTPA, THBD, MTMR12, NHSL1, DDX51, EFR3B, MCF2L, PIP5K1C, CCZ1B, CLTB, LCORL, ZNF777, TMTC4, HERC1, DOCK3, ANKS6, HCRT, BTBD1, DOCK11, ITM2C,
DHX58, SIGIRR, NEUROG2, LENG9, TRIM4, P2RY8, PODXL2, RNF216, GHDC, SCAF4, SLC25A37, ZMYM5, SMAD7, CEND1, PSIP1, CTNNBIP1, CASKIN1, VCP, BCAR3, MMP28, TLE3, MACROD1, SCRIB, SHROOM1, MRPS34,
EP400, SPG7, DRC4, ELL2, SCN5A, CBX6, RPUSD1, CDKN2AIP, PAIP1, UBALD2, ATOX1, CPSF7, SDHAF2, FZD8, KCNC1, GSK3A, UBALD1, HEG1, SMARCA1, L3MBTL4, JAKMIP1, NR2C2, TMEM175, GAK, TMEM25,
TUBA3E, H1-10, WRN, FGD4, NELL1, FSTL4, COMP, CAMK1D, GAMT, PRKD3, CD93, RFFL, B4GALT6, NUP153, SYCP2, FAM217B, KIF21B, GBX2, RUFY2, SPPL2A, GRIK4, NEURL1B, DOK7, HNRNPC, SLC1A2,
LRRC8D, TTF2, PCDHA4, VAV3, AUTS2, MROH1, XKR4, BTBD6, GNA13, PXMP2, GPC5, MYZAP, MTMR7, FREM3, PLA2G15, SLC35D3, TFRC, HIBCH, ZNF423, CLIC4, TNFRSF13C, PIK3R2, TOP2B, UCMA, COLGALT2,
PPP6C, INTS1, OMP, TGFB1, STRC, ATP8B1, CFAP119, CYRIA, ZHX1, COMMD7, ZFR, ANKRD13B, UBTD2, CBLN1, SH3BGRL, MAP3K15, PLA2G10, CIROP, ANKLE2, HAGHL, IQSEC2, COL23A1, ADAM10, MRPL41, PRR20E,
ZNF697, INAFM2, PCBP3, UNC79, BTBD7, AKR1B10, ZNF653, CPOX, VPS28, KSR2, FAM47E-STBD1, TMEM276, ANKRD17, TMEM182, SLC67A2, ADCY4, ZC3H7A, TRIL, IRS2, PRXL2B, USP42, CNRIP1, SNTA1, TRIM52, CNNM1,
XXYLT1, CHDH, TMEM250, COLEC12, TIMM29, BACH2, C1QL1, PPP4R3A, MXRA7, TMEM179B, MUC6, SIX5, BMP2K, FAM53A, CADM2, LMTK1, USH1C, RAB12, MN1, FBXL20, HRH3, EPHA6, LRRC37A3, LMNB2, FBXO36,
CCN2, VPS13C, CPNE7, PRKCSH, PHETA1, ACVR2A, DACT3, FOXO6, RILPL1, CDH15, TAS1R3, ZBTB25, SELENON, CACNG2, SIAH2, WIZ, TMEFF2, ECSCR, RRP1B, ALOX5, NOVA1, ZC3H12C, GALNT9, TXNDC16, CBL,
BARHL2, LSM14A, PAQR7, EML5, NPPB, PLA2R1, RPL22, MAGEF1, NOTCH4, EXOC8, CCER1, LATS2, SS18L1, TXNDC5, ABL2, RAPH1, PACSIN1, PDCD7, APOB, CUX1, TMEM163, NUP98, PGAP2, APIP, EZH2,
SPAG9, PDIK1L, BCAR1, RRAGC, PHF13, EPHA8, LTBP3, NCAPD3, LPAR2, HAPSTR1, ACE, RASAL2, KATNAL2, HGFAC, SCN1B, FOXF2, MYO5A, KPNA3, SYT7, KPNA5, KIF21A, ZKSCAN2, AP3D1, DICER1, NLRP3,
DUSP8, KCTD1, ZNF804B, CCDC154, KCTD12, SEPHS1, TCEA1, KIF3B, ADAMTS7, ZMAT1, ORC4, SLC35F1, CDK9, TRAP1, BOD1L1, CTRB2, REEP1, KRTAP16-1, ISM1, HMX3, PARD6B, RHBDL1, MORN1, RIPK2, EPX,
PLLP, VIPR2, ELOA2, OPRK1, CALY, PPP6R1, GNG10, MSANTD2, FAM20A, POPDC1, SMIM32, PLAUR, PRKCB, ST8SIA2, GPR152, HCFC1, CIAO3, B4GAT1, NFKBIA, FOXQ1, ERCC6, GFUS, TMEM132E, TRIM71, ABTB3,
SYN1, TSTD1, TIMP2, GDNF, CNIH2, ICMT, PID1, SNAPC4, SCYGR6, PAG1, MAPK8IP3, POC1B-GALNT4, BNC1, ERG28, CELSR1, EN1, CD163L1, JAZF1, FAM171A2, COL4A3, NBPF11, PTPN21, CARD16, FAM53B, HOXB9,
BEX2, MIA3, TUBB4A, FOXL2, PIK3R5, IGF1R, SYDE2, KCNH3, EMILIN3, CCDC170, PARL, COL12A1, VAX2, DEGS2, HDAC5, TOR1AIP2, KRTAP10-11, PAX3, HSD3B7, XPO7, MICAL3, SCYGR3, PLXNA3, PRRT4, IQSEC1,
CDK4, ANKRD10, ZNF541, BTBD9, CTTNBP2, ASPH, DST, CXCL16, AGPAT3, RALGPS2, TTC31, WAPL, PROCA1, RAB40B, LCE3A, HBEGF, JMJD1C, PROK2, RTN4RL1, EOGT, SLC7A4, EFNB2, RNF138, HYAL3, SHISA9,
SLC6A4, RGPD8, ADAMTS5, CH25H, SEMA5A, LRIG1, TMEM184B, NLGN1, AGPAT5, PHACTR3, BEGAIN, SORL1, TXN2, SPAG8, GOT2, ZFTA, STAT3, UNC119, CERS6, KARS1, PDE4C, CNBD2, EIF3G, TMEM132C, MARCKSL1,
BEAN1, ADAMTSL5, ANKRD13D, ADARB2, PURB, SIGLEC11, XYLT1, EIF4EBP1, ABCA2, SRSF4, IMMT, LMBR1, ZNF746, AP5Z1, BUB1B-PAK6, HIVEP3, NCOA5, PKN1, SEMA3D, CFAP99, KDM4B, PDK3, PPP1R14A, CITED4, CYP51A1,
WWC2, SORT1, NBPF1, MAP3K9, CASTOR2, TOLLIP, ZNF512B, DOC2B, TFAP2C, TRIM36, MKLN1, SMURF1, FOSL1, DBX2, KAT2A, SHISA2, SUCLG1, NTNG2, PCLO, OBSL1, TUBG1, PANX2, CORO2A, DTD1, MAFK,
SFRP1, SLC35D2, RPL7, TOX, RABEP1, CARD9, CARNMT1, SPNS2, DGKE, SERPINB8, ATMIN, CCNK, SETD3, TALDO1, TNRC6C, MAP3K5, KIAA0319L, DNASE1L1, BPTF, SNRNP25, PHF7, CEP170, ACAP2, SLC30A1, LIN54,
GATD1, SUSD4, CADPS2, NPTX1, ANK3, SAP130, ADAMTSL4-AS2, CDC42BPG, HCN4, C2CD4C, ARHGAP6, TMEM259, HECW2, TRPM3, BCAT2, MYH9, SYNGR2, VTA1, MLLT3, RPRM, SLC25A23, PIK3R1, SLC9D1, SPNS1, ATP2B3,
CYB561, ZDHHC3, RHEB, SLC26A1, TMEM134, CYB5R3, ZNF878, DCUN1D2, ZNF606, PDE1B, CACNA1H, TUBA1B, ONECUT1, RNF224, LRRC56, CAMK2G, EDEM2, UCK2, TMCO1, PGBD5, FA2H, CGREF1, CRACDL, B4GALT5, TMEM129,
SH3RF3, ZXDC, KIF19, ZBTB24, PMEPA1, ZDHHC11B, LETM1, C1QL4, LRCH4, TRAF3, SCAF8, FSTL1, GRB10, RASA3, DIPK1B, RGS2, DPY19L2, FSCN1, HOMER1, VOPP1, RNF103-CHMP3, USP34, NXPH4, UQCR11, TLE5,
CEP170B, ADGRL1, SNTG2, CUX2, OGA, GTF2A1, ACSS1, ARMC6, SFTPD, ADGRB2, LILRA6, MEGF6, NR0B1, PACSIN2, MAP3K3, COMMD3-BMI1, ANKMY1, HS3ST6, ZNF713, ARHGAP21, SMIM29, RNF103, KCNB1, ZBTB21, UBTF,
LCA5L, C1QL3, KCNH2, SMCO4, LRRC3, RGS12, MEGF9, SAP25, IKZF2, LIMS2, FBXO44, TMEM117, SDK1, NOTCH1, TOX3, GRIN2A, PIEZO2, TRAF4, FAM181B, ALPP, SFMBT1, SERF2, ZNRF3, NPIPA2, CHKB,
NRSN1, INSR, AGO2, ASCL2, HES6, TEX15, HMX1, B3GALT1, WNT7B, PGP, HS1BP3, MMP1, IGFBP3, DIPK1C, JPH1, EPHB2, PPY, MAP2K5, PRR35, PLXNA2, FGF19, CDK17, SGSM2, WIPF3, MED26,
MAFG, PDAP1, BUD31, TSPY2, DPY19L1, PNMA3, UBAC1, FXYD6-FXYD2, SIGLEC8, MOGAT3, GNA11, SELENOO, PIK3C2B, RING1, PTPRD, CDC34, POLR2L, MAD2L1, ELOVL2, TMEM245, SYNGR1, FKBP5, CYS1, QSOX1, RELN,
RAB35, STK40, GRM8, NUFIP2, SCPEP1, SHANK3, PRPSAP1, FRA10AC1, CAPN6, FAXC, FAM50A, HS6ST1, ATP13A1, FCHSD2, CFAP298-TCP10L, VASH1, RAB40C, CHLSN, ANKRD36, ITPR2, PREX1, ZBTB18, AMER1, FBP1, MED14,
CCDC169-SOHLH2, ESYT2, WTIP, GLRX2, PPM1F, RASEF, ATL3, DNAJC3, WNT10A, SPATA2, PKD1, CEP120, TMEM221, LAMA5, GNAZ, PHLDA3, RAB22A, SKI, KIAA1191, TRIM47, FAT1, PPHLN1, YAF2, CSGALNACT1, CYP26B1,
PXDNL, SBF1, RSPH3, TRADD, MAP6D1, CDCP1, ARID3A, LPIN2, MFSD6L, ANKRD27, FGF4, DEXI, CYFIP1, ADSS1, SEPTIN11, CD248, MBTD1, KRT24, TERT, DENND3, TMEM116, RAP1GAP, TRPC3, GADD45GIP1, CPVL,
FXYD5, KIF1C, CCDC142, CACNA2D3, FOXL2NB, FBXL3, GALK1, DRC11L, IER3, HRAS, CYRIB, ARF3, COG1, MOXD1, CPT1B, RGCC, SLC29A2, RAB4A-AS1, SEPTIN6, USP33, RALGPS1, ADGRG6, ARHGAP32, GPBP1, NDFIP1,
GNB1L, PLD6, PIANP, TACSTD2, DDTL, DGKZ, EGR1, ANPEP, POMK, GPRIN3, RPL30, ATP4B, FAM81A, PNMA6A, JRK, OLFM2, PKP2, NAALADL1, SMIM1, KRTAP1-5, CHST2, DNASE1L2, ABCC8, OGDHL, LGR4,
PLEC, PEAK1, PRKCQ, RAB20, NXN, NT5C2, GAB2, CLCN7, FNBP1, CNIH1, CALB2, TNFSF4, ARHGAP45, NBPF20, NKX6-2, TEDC2, AKAP8, AP1S2, ZNF709, PLAGL1, DUS1L, PTGER3, STRN, ANKRD13C, MMS19,
SETX, SRSF7, RIPK4, TBCC, GRB2, RAP1GDS1, EFNA4, EFNA4-EFNA3, ZDHHC14, MUCL3, CNOT7, TSHZ3, CRYBG3, IPMK, LRCOL1, B3GLCT, TMPRSS9, ZNF592, REEP5, UTP18, NUDCD3, ZCCHC2, EBF1, LRRC14, RECQL4,
LRRC7, POTEA, PJVK, TMEM200B, CABLES2, FBF1, ERICH1, RFNG, PCSK7, CACNB1, AGPAT2, BAIAP2L1, NSMCE4A, FGF3, JKAMP, L3HYPDH, FGF20, METAP1, KCNH1, PANK1, ZNF83, DEAF1, HRURF, FBXO30, DTX2,
NATD1, LRRC75B, NEFL, POLR1A, FAM131C, UBE2L3, FTH1, TM9SF1, POPDC3, NME3, KCNJ4, NARS2, SPTB, ADCY7, SLC1A6, THAP7, GTPBP3, ANO8, RNF208, CLIP2, RNF145, CCNO, LONRF2, CENPV, COLEC11,
MAP2K4, NUP43, RPS6KC1, GLT1D1, ATL2, NSD3, MEGF11, DIRAS1, LAMA1, RAB23, PIKFYVE, USHBP1, PRDM5, SEC14L2, NAA80, MBD1, APLN, SHMT1, PTCD1, ATP5MF, ATP5MF-PTCD1, LYPD2, SIGLEC16, CTBS, FBH1,
PINK1, RASGEF1A, EPHA5, PDLIM1, CRTC2, CSMD2, HPSE, CENPVL3, LLGL1, COL4A4, CLIP1, ATP11A, ETNK2, SNED1, SOCS3, NUTF2, MANBA, TCF25, TASOR, NTN5, KSR1, CERK, IFITM5, TIMM23B, SLC35B4,
LGALS12, LHX4, ISL1, ZNF703, PLEKHD1, PLIN5, LBX1, PRSS22, RRBP1, AMELY, HAND2, PI4KA, TACR3, ACOT7, TMEM132A, KL, C1QL2, SMYD4, GREB1L, CYTH1, C2CD4B, MKRN1, DGCR2, BCL7B, MPC2,
ARHGEF16, TAF9, AK6, USP25, ATP13A2, PKIG, DCUN1D4, A1BG, BRD9, TRIP13, SNX13, PIAS4, SF3A3, SLIT2, HSDL1, DNAAF1, MGAT5B, NOP56, CNGA1, EHMT2, SVIL, RDX, SNX14, OAF, TLNRD1,
STK26, TLE6, TNFRSF21, PRG2, SNX3, SGCB, NETO1, CPSF1, ITGA11, STIMATE, STIMATE-MUSTN1, KHK, ADAMTS18, CORIN, PITX1, MPPE1, POU3F2, FRRS1L, HDAC10, GPR139, KLF3, CAMSAP2, ACSL1, EPS15L1, TBC1D5,
BAIAP2, ZNF557, TP53INP1, PTPRJ, SLC38A8, KRTAP1-1, ZNF124, AK3, GXYLT1, SHC3, ATP6V1E2, SPOCK3, XPO1, HSF1, BOP1, FOXL3, CACNG5, UBE2H, ZDHHC23, ARL2, BTG3, SLC25A24, SLC2A13, SNX29, NOA1,
POLR2B, LMO1, DCLK3, ST20-MTHFS, OAZ2, ACAN, FAM174B, CRKL, RIMKLA, TTYH3, TTC39A, ACTN4, CPT1A, ENAH, ZNF177, KRTAP5-7, SERPINE2, ZNF628, IMPDH1, MAPK12, NRF1, GRIN2C, ZNF473, PEX10, SLC7A1,
ABHD15, ELAVL3, TOR4A, FZD5, JSRP1, RAB3A, SOX8, FRS3, KALRN, RASL11B, REV1, SUPT4H1, FBXW4, FBXO21, ERAS, DCHS2, HDAC4, SCGB3A1, THAP2, UBR5, POLR3K, NCS1, IKBIP, UACA, PRR22,
PTPDC1, DLL4, USF1, PLBD1, SEC16A, BAZ1B, EMX2, PCBP1, SLC4A10, GAS7, TMED2, TLN2, NDUFB8, ELOVL5, TLE1, TMEM243, GSN, SLC44A3, SIX4, ACOT12, ADAMTSL4, IFT25, CCNL2, ANKRD37, PDS5A,
TMED4, IL7, CYP46A1, PHF21B, CILP2, ATP5PD, BCAP31, CHST9, SRPK1, GRHL1, RBM39, RPUSD4, SIRAL1, TAFA5, PABPN1, MTA2, HSPD1, SLC4A7, KATNB1, CATSPERZ, NRBP2, CDK5R2, SH3BP1, YBX2, CCER2,
TMCC1, ADAM33, TRIM67, GBA2, FOXK2, QDPR, TXNRD3, ERRFI1, ANGPTL2, ANOS1, CISD3, HECTD1, ARPC4-TTLL3, CATSPERQ, PKDCC, PRELID1, RAB24, PDIA2, TMEM59L, SLC22A17, RERE, GSKIP, DGCR6L, PHF21A, CCPG1,
PIERCE2, GNG7, TSPYL4, VASH2, DMTN, GPR161, TEX9, SPOPL, MTUS1, CADPS, VTCN1, SLC5A3, TRAPPC14, ADRA1D, SNX4, BARHL1, ZBTB39, BMPR1B, KCNQ2, AP1G1, RAB6A, GLCCI1, CADM4, NCOA2, LPAR1,
WRAP73, PIGF, ZNF142, WDSUB1, RASGRP2, B3GAT1, SLC25A39, SEL1L3, OSTF1, NMRK1, ID2, NUTM2E, RBFOX2, SLC43A2, ASAP2, BLMH, NOTCH2NLC, PPAN-P2RY11, PRODH, RUFY4, AMZ2, SPATA20, PAXBP1, NKIRAS1, MPZ,
KIF27, HAND1, SCARF1, LRBA, CDHR1, PLPP4, AVPI1, FKBP1A, SRSF12, COL4A1, LRRN2, PARD3, KLHL13, GOLM1, MALT1, LY75-CD302, SOCS6, CENPB, CD8B, GPR157, CRYZL1, ALKBH2, CIDEA, ACVR1B, HJURP,
DEDD, RNF152, ZNF329, KLF15, KNDC1, MARCHF3, ERCC3, KHSRP, DIAPH2, HOXD8, SLC6A8, ALPK3, ENO1, MAF, SHCBP1L, ARID4B, FAM169A, SLC7A14, CLSTN1, RNF217, TM2D3, RNF227, PPIL6, KMT2B, TMEM130,
ZYX, LRATD1, ELL3, SNX30, NELFB, NTRK3, KRTAP5-11, DENND2C, COL16A1, POMZP3, INTS12, NXPH2, RBM15, BPGM, CFAP298, FOXB2, RAB7B, MRPL14, FOXP2, PRKCZ, CCNI, SESTD1, WEE2, DENND11, VAX1,
B3GNT9, SPG11, PFN3, ZBTB11, CCDC85A, MORN3, TSPYL5, TAFA3, DRD1, TNFRSF10A, SHANK2, ADO, MRGBP, CNTNAP3, CHSY3, RPS2, WNT3A, PLEKHA7, USP12, MYEF2, SLC12A1, ULK3, DNAAF2, DUSP2, NBEA,
SURF1, SURF2, COA8, SLC9A2, TRIM37, P4HB, USP5, ARFGAP1, CDK6, KRT85, NUP62, ERO1B, SLC66A2, TUBA3C, GBX1, COCH, B4GALT2, RNF166, CTU2, FSIP1, NMI, UNC13A, CORO1B, PABIR1, USPL1,
TSPAN32, EIF5A2, PIAS3, ACTL7B, PTPN1, FAM131A, OLFM1, CLIC3, NKRF, NBPF15, PROB1, SLC30A2, CHAD, NID1, UGDH, GJA3, LRRFIP1, LHX1, TAF5L, LRRC23, IL4I1, LYNX1, STX1A, AP5B1, ELOB,
KCTD13, GLDC, IRF2BP1, SLC2A3, WDR86, SYBU, KIF5B, EPB41L2, BLTP3A, UBTD1, ENHO, UVRAG, GADD45A, OAT, HYOU1, ABCC4, PPP1CA, LARP4B, PDCD5, P4HA3, PCDHGA5, HNRNPDL, QSER1, TUBB2A, DNMT1,
S1PR2, L1CAM, EPB41L3, TMDD1, ERO1A, STARD4, PTCRA, IRX3, ECI1, SCX, PRDM2, CLSTN2, RHOC, MARCHF4, ACOT13, TDP2, NELFA, GFRA3, PAX1, CLPTM1L, IGLL1, CUTA, VPS26C, EEIG2, RTL10,
RBP7, CHPF, CNBP, CLPX, CCDC188, ANKRD9, SLC35D1, FIGNL1, SOCS1, SSTR5, SOX7, PLA2G4F, POLE2, ITGB3, DCXR, TRIM14, PRKRA, TTLL8, SLC25A13, MESP1, PGGHG, RIMS1, ZNF823, PFKL, THSD8,
CSNK1D, GPR39, PSKH1, AKIRIN2, HELZ, C5, ZNF787, C1QTNF5, XPO5, NDUFAB1, CALCA, DAPK3, SHANK1, SMARCC1, FASN, PLXNC1, NIN, ATP5F1B, CXCL5, TMEM229B, MAP2K1, TRIM25, SEL1L2, NANOS2, BATF3,
WNT6, INPP5E, SEMA3B, STAU2, PRDM6, DLGAP3, GABRD, ADAM12, DNAJC25-GNG10, KRTAP1-3, SYCN, MCM7, SMAP1, UBE2E1, ZNF732, SLC26A8, IRX4, CCDC137, UFSP1, NKX3-1, SPIN3, THRB, PHF10, AKAP7, KCTD19,
LRRC36, SALL3, TMEM192, SCAP, ZIM2, PEG3, SLC27A5, PCGF6, CATSPERD, RPL15, ELAPOR2, CLSPN, FIGNL2, MAP4, CD320, MZT2A, LRRC3C, TNFRSF25, SLC12A4, SALL1, AGA-DT, TMEM114, SCYGR5, INSM2, SYCE1,
ACER2, KCNA6, CBX4, TBC1D9, AKR1B1, DENND2D, MCF2L2, TNNI3, CDK2AP2, EEIG1, SLC24A4, ZNF385C, ANXA11, FADD, BTG1, RIC8A, BET1L, AQP3, PRR15, P3H3, CENPVL2, SDCCAG8, SCYGR1, WNT9A, DUSP9,
DHX33, RADIL, RSPH1, P2RX2, ATXN7L3, TUBB4B, HS2ST1, ZNF558, MBD3L1, WSCD2, BLACAT1, ISM2, SACK1H, CALML5, RNF39, KLHDC3, KLK6, PARP3, PPP1R12C, TFCP2L1, MAPK8IP1, MAP3K12, NSD2, STRN3, LOC390937,
RALGDS, ZP4, LDOC1, KRTAP17-1, NGB, ADGRL3, LYSMD4, COL20A1, NEXN, ANP32B, CD302, PDIA3, LRFN1, NIPAL2, KLHL29, KRABD3, FDXR, UBE2N, MFSD6, WASL, FGF8, TMEM50B, HOXB1, TCF15, NUBP2,
TNFRSF11A, H1-3, ARHGEF4, CCDC187, HSPG2, FKBP8, CLTCL1, DYRK1B, GADL1, ITGB7, NPHS1, SARAF, TLR9, PTX4, UBE2O, SLC35B2, RAB11FIP2, NBPF14, SFTPB, ARHGEF3, AFG2A, CCDC158, KANK3, CDC25A, SSH1,
NDST3, JAKMIP2, ACD, PRH1, TAS2R14, DKK3, AMIGO1, ZFP82, SCYGR4, MAPK8IP2, ZNF804A, MXD3, NUDT4B, DTNB, TAOK2, TRPM7, PABPC1, STXBP2, ARID3B, NBPF8, GYG1, A4GALT, ELMO1, PEDS1-UBE2V1, KIF22,
WIPI1, ICAM1, FAHD2B, TUG1, SSH2, GOLT1A, HMCN2, NUMBL, KDELR2, SLC22A3, FLT1, ADAMTS16, CCDC40, TANC2, ZFYVE21, PKMYT1, MBD3L3, VSX1, SAV1, USF3, MYORG, ETV3, LRFN4, SPIDR, GOLIM4,
MAGI1, ZNF395, SHROOM4, CGB1, FOXA2, E2F1, SAP30L, MPRIP, PHTF1, RBX1, STARD7, UNC5D, SMIM15, FBXL15, XKR7, IQGAP2, TCAF2, FUCA1, FBRSL1, BACE2, KANK4, NR2F6, PTK2, PTBP3, UNC119B
